# PHOX2A

Organism: Homo sapiens
Source: Harmonizome dataset Pathway Commons Protein-Protein Interactions
Set type: interacting protein
Association: protein-protein associations from low-throughput or high-throughput protein-protein interaction data
Measurement: association by data aggregation

paired-like homeobox 2a. The protein encoded by this gene contains a paired-like homeodomain most similar to that of the Drosophila aristaless gene product. The encoded protein plays a central role in development of the autonomic nervous system. It regulates the expression of tyrosine hydroxylase and dopamine beta-hydroxylase, two catecholaminergic biosynthetic enzymes essential for the differentiation and maintenance of the noradrenergic neurotransmitter phenotype. The encoded protein has also been shown to regulate transcription of the alpha3 nicotinic acetylcholine receptor gene. Mutations in this gene have been associated with autosomal recessive congenital fibrosis of the extraocular muscles. [provided by RefSeq, Jul 2008] (NCBI Entrez Gene Database, 401)

Genes (6):
PRKACA, CREBBP, JUN, SP1, ATF6B, HAND2

Link: http://www.ncbi.nlm.nih.gov/gene/401
